Organism: Saccharomyces cerevisiae S288C
Source: Gene Ontology annotations
Aspect: biological process
Evidence codes: IBA biological aspect of ancestor; IDA direct assay; IGI genetic interaction; IMP mutant phenotype; IPI physical interaction

Genes annotated directly (5):
- OPY2 (Opy2p): involved in, IGI with SSK1 PMID:16543225; IPI with STE50 PMID:16543225
- SHO1 (osmosensor SHO1): involved in, IGI with SSK22 PMID:7624781; IGI with SSK2 PMID:7624781; IPI with PBS2 PMID:7624781
- HOG1 (mitogen-activated protein kinase HOG1): involved in, IMP PMID:7681220; IBA
- PBS2 (mitogen-activated protein kinase kinase PBS2): involved in, IMP PMID:7624781; IDA PMID:7681220
- RCK2 (serine/threonine protein kinase RCK2): involved in, IGI with HOG1 PMID:11344302; IMP PMID:11344302; IPI with HOG1 PMID:11344302

Further genes annotated to more specific terms (10):
- AHK1 (Ahk1p)
- HKR1 (Hkr1p)
- MSB2 (Msb2p)
- SLN1 (histidine kinase)
- SSK1 (mitogen-activated protein kinase kinase kinase SSK1)
- SSK2 (mitogen-activated protein kinase kinase kinase SSK2)
- STE11 (mitogen-activated protein kinase kinase kinase STE11)
- STE20 (mitogen-activated protein kinase kinase kinase kinase STE20)
- STE50 (Ste50p)
- YPD1 (Ypd1p)

GO term: osmosensory signaling pathway
The series of molecular signals initiated in response to osmotic change.
Identifier: GO:0007231
Synonyms: osmolarity sensing; osmolarity sensing signaling pathway; osmolarity sensing signalling pathway; osmosensory signal transduction; osmosensory signalling pathway; signal transduction during osmotic stress
Parent terms: is a intracellular signal transduction; is a cellular response to osmotic stress
Child terms with annotated genes: osmosensory signaling pathway via Sho1 osmosensor (9); osmosensory signaling via phosphorelay pathway (4)
